microRNA set: ZNF865
Species: Homo sapiens
Database: miEAA, miRTarBase mature

microRNAs (26):
hsa-miR-1976, hsa-miR-3116, hsa-miR-3176, hsa-miR-3922-3p, hsa-miR-4269, hsa-miR-4438, hsa-miR-4722-3p, hsa-miR-4740-3p, hsa-miR-4769-3p, hsa-miR-5089-5p, hsa-miR-619-5p, hsa-miR-642b-5p, hsa-miR-6504-3p, hsa-miR-6506-5p, hsa-miR-661, hsa-miR-6715b-5p, hsa-miR-6727-3p, hsa-miR-6735-3p, hsa-miR-6747-3p, hsa-miR-6776-3p, hsa-miR-6778-3p, hsa-miR-6804-3p, hsa-miR-6817-5p, hsa-miR-6872-3p, hsa-miR-7151-3p,
hsa-miR-7977
